Relations of Homo sapiens MT-RNR2 in curated interaction databases, through Pathway Commons

MT-RNR2 interacts with APP (HPRD) [PMID 12895653]; BAX (IntAct/HPRD) [PMID 12732850]; CD44 (IntAct) [PMID 30184438]; EEF1A1 (HPRD) [PMID 16583711]; FPR2 (HPRD) [PMID 15465011]; HSP90AA1 (HPRD) [PMID 16583711]; IGFBP3 (IntAct/HPRD) [PMID 14561895, 30184438]; MPHOSPH8 (HPRD) [PMID 16583711]; NGRN (BioGRID) [PMID 27667664]; PPA1 (HPRD) [PMID 16583711]; PRDX1 (HPRD) [PMID 16583711]; PSMA5 (HPRD) [PMID 16583711]; RCC1L (BioGRID) [PMID 27667664]; TRIM11 (HPRD) [PMID 12670303]; TRIM25 (BioGRID) [PMID 29117863]; TSFM (HPRD) [PMID 16583711].